# complement component 2 deficiency

Organism: Homo sapiens
Source: Rat Genome Database disease ontology annotations
Evidence codes: IAGP association of genotype and phenotype

A complement deficiency that is characterized by recurrent bacterial infections, has material basis in autosomal recessive inheritance of mutation in the C2 gene.

Genes annotated directly (2):
- C2 (complement C2): IAGP from ClinVar; IAGP from OMIM; IAGP from ClinVar PMID:1542325; 2 more
- CFB (complement factor B): IAGP from ClinVar PMID:20108004

Identifier: DOID:0060295
Synonyms: C2D; C2 DEFICIENCY
Parent terms: is a complement deficiency
